# centronuclear myopathy 5

Organism: Xenopus tropicalis
Source: Alliance of Genome Resources disease annotations
Evidence codes: IEA electronic annotation

An autosomal recessive centronuclear myopathy characterized by severe neonatal hypotonia, respiratory insufficiency, and difficulty feeding that has material basis in homozygous or compound heterozygous mutation in SPEG on 2q35.

Associated genes (1):
- speg (striated muscle enriched protein kinase): implicated via orthology, IEA based on SPEG (Hsa)

Identifier: DOID:0111222
Synonyms: CNM5; SPEG-RELATED CONDITION; SPEG-RELATED CONGENITAL MYOPATHY; SPEG-RELATED DISORDERS
Parent terms: is a autosomal recessive centronuclear myopathy
